Organism: Mus musculus
Source: MSigDB 2026.2.Mm, GO biological process

Members (33):
- Card11 (caspase recruitment domain family, member 11)
- Cav1 (caveolin 1, caveolae protein)
- Ccl19 (C-C motif chemokine ligand 19)
- Ccl21a (C-C motif chemokine ligand 21 (serine))
- Ccr7 (C-C motif chemokine receptor 7)
- Cd160 (CD160 antigen)
- Cd24a (CD24a antigen)
- Cd274 (CD274 antigen)
- Cd28 (CD28 antigen)
- Cd320 (CD320 antigen)
- Cd3e (CD3 antigen, epsilon polypeptide)
- Cd5 (CD5 antigen)
- Cd80 (CD80 antigen)
- Cd81 (CD81 antigen)
- Cd86 (CD86 antigen)
- Dpp4 (dipeptidylpeptidase 4)
- Efnb1 (ephrin B1)
- Efnb2 (ephrin B2)
- Efnb3 (ephrin B3)
- Ephb4 (Eph receptor B4)
- Ephb6 (Eph receptor B6)
- Grb2 (growth factor receptor bound protein 2)
- Icos (inducible T cell co-stimulator)
- Il4 (interleukin 4)
- Lgals1 (lectin, galactose binding, soluble 1)
- Lgals8 (lectin, galactose binding, soluble 8)
- Spn (sialophorin)
- Tnfrsf13c (tumor necrosis factor receptor superfamily, member 13c)
- Tnfrsf14 (tumor necrosis factor receptor superfamily, member 14 (herpesvirus entry mediator))
- Tnfsf13b (tumor necrosis factor (ligand) superfamily, member 13b)
- Tnfsf14 (tumor necrosis factor (ligand) superfamily, member 14)
- Tnfsf4 (tumor necrosis factor (ligand) superfamily, member 4)
- Vav1 (vav guanine nucleotide exchange factor 1)

Gene list: GOBP_LYMPHOCYTE_COSTIMULATION
lymphocyte costimulation
Exact source: GO:0031294
